Transcription factor: ZNF568 (zinc finger protein 568)
Species: Homo sapiens
Database: ChEA3 tissue library, all tissues
Content: genes co-expressed with the factor in samples of this tissue

Co-expressed genes (300):
HYKK, EYS, RP11-307A17.2, TCF23, ZNF382, USHBP1, ZNF347, TMEM213, UGT2A1, THAP5, PDE6A, PKD1L2, CA5A, YWHAQP5, SPATA6L, ZNF891, RP11-515E23.1, TRIM73, OLA1P3, HTN1, ZBTB8B, XPNPEP3, PCDHB1, RP5-1000K24.2, CFAP92,
FBXO48, CTD-2651B20.5, SCN11A, CEACAM22P, AP4S1, OR7D2, PIGP, RP11-848P1.9, PCDHA4, OPRD1, AP006285.1, AP006285.2, CTD-2521M24.4, MCF2L2, CATSPERB, F2RL3, ZNF557, CCDC30, HCAR1, GYG2P1, TMEM266, CYP20A1, STRC, ZNF674, FAAP24,
MORN3, ZBTB25, RP11-15G8.1, CRX, RP11-153M7.3, SAG, ASB3, ZNF665, ZNF527, IZUMO2, PTGR2, ZNF713, PAAF1, DRC8, PCDHB11, WTIP, POU5F2, CCDC122, TSLIG3C, LHFPL5, PCDHGA8, ZNF570, ZNF793, GSTO2, AC016712.1,
ZNF99, ZNF483, AC017081.1, AC017081.3, RP11-455G16.1, C1orf167, RP11-624J6.2, C2orf92, FAM227A, FAM47E, P2RX5-TAX1BP3, LDHAL6CP, GSG1, ACOXL, ZNG1E, NPFFR1, SYT14, RP11-44F14.1, PRXL2C, ASPA, ZNF626, TOGARAM2, CTC-281F24.3, KCNV1, MTFMT,
C2orf81, SEC14L6, CMB9-22P13.1, TSPYL1, ZDHHC15, PPP5D1P, FAM228B, KCNG4, SSBP2, XKR5, AL023875.1, MYCBPAP, CFAP69, ACOT11, CATSPER2, GALR1, CNR2, CFAP97D1, DISP2, AC109486.1, NUGGC, CATIP, CABP4, ZNF19, EFCAB3,
FAM76A, SLC30A2, RP11-229P13.2, STPG1, AC000367.1, AC156455.2, ZNF385C, FOXL2NB, STOML1, CFAP74, IDO2, ADGRD2, FAM221A, BCAS4, MRLN, RP11-111M22.2, MPV17L, CFL1P1, IGFL4, LRTM1, LINC03043, SAR1B, TMEM236, CCDC90B, TBC1D32,
ZKSCAN3, MARVELD2, GABPB2, CYB5R5, LINC02898, UBA52P5, RP11-169L17.3, RAD52, MRPS17P1, SCG5, ZNF716, KIR3DX1, KCTD19, LYRM7, CLLU1, HLA-L, PLA2G4C, HINFP, POTEKP, RILPL1, MRPL42, INTU, KCNMB1, PRR19, SEC22B,
SPATA17, VPS53, IAH1, SLC29A4, SLC9A4, AP002962.1, ZNF563, CYP3A43, TTC7B, TMEM134, XKR9, RP11-74M13.4, LRRC74B, RO60, AL365202.1, RP3-499B10.3, VWA5B1, ABCB9, RP1-76C18.1, SERF1A, ACTG1P12, SKP1, TOR1AIP2, ATP10B, RP11-286N22.8,
EFCAB12, ATP1A4, LYRM4, NCMAP, TLCD2, DCDC1, PABPC1P11, FAM9B, GPALPP1, SDHAF4, SENP5, TMEM212, CYP4F11, ABCA9, POLN, HELB, CYP27C1, RP11-809N15.3, MARCKSL1P2, FBXO27, EML6, ZNF774, CA5B, MDM4, ZNF70,
DOCK8-AS1, IARS2P1, AC009967.3, RP11-460G11.2, AL353898.1, ZNF850, AC110926.4, C12orf76, SPAG16, ZNF431, CIBAR1P2, CDKL5, INO80C, RIN2, MOGAT3, LINC02210, ZNF667, PDZD7, CNOT9, TMEM105, KCNH6, FAM153CP, SLC14A2, RP5-961K14.2, CRPPA,
SLC25A16, MARCHF6, GTF2IRD2, C4orf36, ZNF26, ZNG1A, ZNF814, ZBTB8A, CCDC169, ZNF726, HNRNPA1P54, ZNF714, CRYBB2P1, SLC19A4P, RP11-762H8.2, WDR93, TRAPPC2, LCTL, LCLAT1, RP11-44D5.1, N4BP2L2, DMAC2L, ZNF470, ZNF442, C12orf60,
ACTG1P9, PCDHA9, CHRM5, AMN1, MBD5, RP11-33B1.1, SHISAL2A, KCNJ6, GLIPR1L2, CFAP221, RP11-646I6.3, RP11-586D19.1, ZNF430, RGPD5, C1orf56, KCNA7, TMEM116, ZNF835, UGGT2, TCEANC2, TMED4, PTEN, ZNF662, KB-1980E6.2, CCDC38
